# PHENOXYBENZAMINE

Organism: Homo sapiens
Source: DGIdb

Targets (11):
- NFE2L2 (NFE2 like bZIP transcription factor 2): DTC
- CBX1 (chromobox 1): DTC
- CYP2D6 (cytochrome P450 family 2 subfamily D member 6 (gene/pseudogene)): DTC
- CYP3A4 (cytochrome P450 family 3 subfamily A member 4): DTC
- DRD2 (dopamine receptor D2): TTD
- ADRA1A (adrenoceptor alpha 1A): TEND, TdgClinicalTrial
- ADRA1D (adrenoceptor alpha 1D): inhibitor; GuideToPharmacology
- ADRA2A (adrenoceptor alpha 2A): PharmGKB
- ADRA2B (adrenoceptor alpha 2B): inhibitor; GuideToPharmacology
- ADRA1B (adrenoceptor alpha 1B): PharmGKB
- ALDH1A1 (aldehyde dehydrogenase 1 family member A1): DTC
